# negative regulation of proteasomal ubiquitin-dependent protein catabolic process

Organism: Rattus norvegicus
Source: Gene Ontology annotations
Aspect: biological process
Evidence codes: IBA biological aspect of ancestor; IEA electronic annotation; ISO sequence orthology; ISS sequence or structural similarity

Any process that stops, prevents, or reduces the frequency, rate or extent of the breakdown of a protein or peptide by hydrolysis of its peptide bonds, initiated by the covalent attachment of ubiquitin, and mediated by the proteasome.

Genes annotated directly (7):
- Fhit (fragile histidine triad diadenosine triphosphatase): involved in, ISS; IBA; ISO
- Klhl40 (kelch-like family member 40): acts upstream of or within, ISO | involved in, IBA
- N4bp1 (Nedd4 binding protein 1): involved in, IBA; IEA; ISO
- Park7 (Parkinsonism associated deglycase): acts upstream of, ISO
- Trim39 (tripartite motif-containing 39): involved in, ISS; IBA; ISO
- Ttc36 (tetratricopeptide repeat domain 36): acts upstream of or within, ISO | involved in, IEA
- Ubxn1 (UBX domain protein 1): involved in, ISS; IBA; ISO

Genes annotated directly: involved in, ISS; ISO (4):
Bag6, Hsp90ab1, Phf20l1, Rpl11

Genes annotated directly: involved in, IEA; ISO (9):
Usp5, Nop53, Ddrgk1, Ccar2, Usp9x, Cbx4, Usp38, Stk33, Csnk2a2

Genes annotated directly: acts upstream of or within, ISO (6):
Clec16a, Mtm1, Pbk, Senp1, Shh, Smarcc1

Genes annotated directly: involved in, ISO (17):
- Bag5 (BAG cochaperone 5)
- Camlg (calcium modulating ligand)
- Csnk2a1 (casein kinase 2 alpha 1)
- Csnk2b (casein kinase 2 beta)
- Eif3h (eukaryotic translation initiation factor 3, subunit H)
- Gipc1 (GIPC PDZ domain containing family, member 1)
- Hfe (homeostatic iron regulator)
- Map1a (microtubule-associated protein 1A)
- Ogt (O-linked N-acetylglucosamine (GlcNAc) transferase)
- Rgs19 (regulator of G-protein signaling 19)
- Rybp (RING1 and YY1 binding protein)
- Taf9 (TATA-box binding protein associated factor 9)
- Tlk2 (tousled-like kinase 2)
- Uchl5 (ubiquitin C-terminal hydrolase L5)
- Usp26 (ubiquitin specific peptidase 26)
- Usp7 (ubiquitin specific peptidase 7)
- Wac (WW domain containing adaptor with coiled-coil)

Further genes annotated to more specific terms (5):
Kat2a Styx Fbxo32 Tmem25 Pabpn1l

Identifier: GO:0032435
Synonyms: down regulation of proteasomal ubiquitin-dependent protein catabolic process; down-regulation of proteasomal ubiquitin-dependent protein catabolic process; downregulation of proteasomal ubiquitin-dependent protein catabolic process
Parent terms: is a regulation of proteasomal ubiquitin-dependent protein catabolic process; is a negative regulation of proteasomal protein catabolic process; is a negative regulation of ubiquitin-dependent protein catabolic process
Regulates: negatively regulates proteasome-mediated ubiquitin-dependent protein catabolic process
Child terms with annotated genes: negative regulation of SCF-dependent proteasomal ubiquitin-dependent catabolic process (6)
